PRKAB1
Homo sapiens, Harmonizome dataset Pathway Commons Protein-Protein Interactions

protein kinase, AMP-activated, beta 1 non-catalytic subunit. The protein encoded by this gene is a regulatory subunit of the AMP-activated protein kinase (AMPK). AMPK is a heterotrimer consisting of an alpha catalytic subunit, and non-catalytic beta and gamma subunits. AMPK is an important energy-sensing enzyme that monitors cellular energy status. In response to cellular metabolic stresses, AMPK is activated, and thus phosphorylates and inactivates acetyl-CoA carboxylase (ACC) and beta-hydroxy beta-methylglutaryl-CoA reductase (HMGCR), key enzymes involved in regulating de novo biosynthesis of fatty acid and cholesterol. This subunit may be a positive regulator of AMPK activity. The myristoylation and phosphorylation of this subunit have been shown to affect the enzyme activity and cellular localization of AMPK. This subunit may also serve as an adaptor molecule mediating the association of the AMPK complex. [provided by RefSeq, Jul 2008] (NCBI Entrez Gene Database, 5564)

Link: http://www.ncbi.nlm.nih.gov/gene/5564
Set type: interacting protein
Association: protein-protein associations from low-throughput or high-throughput protein-protein interaction data
Measurement: association by data aggregation

Genes (1342):
AAK1, AASDHPPT, ABCD3, ABCF1, ABI1, ABL2, ABR, ACACA, ACAP2, ACAT2, ACLY, ACOT11, ACOT8, ACOX1, ACOX3, ACSF2, ACTB, ACTL6A, ACTN4, ACVR1, ACVR1B, ACVR2B, ADAM10, ADAM28, ADCK1,
ADK, ADRM1, AFF4, AGK, AGL, AGRN, AHNAK, AIDA, AIMP1, AIMP2, AKT1S1, ALB, ALDH3A2, ALDOA, ALPK3, ALYREF, ANAPC5, ANAPC7, ANKFY1, ANKRD11, ANP32A, ANXA1, ANXA11, ANXA2, ANXA3,
ANXA4, ANXA5, ANXA6, ANXA7, ANXA9, AP1G1, AP1M2, AP1S1, AP2A1, AP2A2, AP2B1, AP2M1, AP3B1, AP3D1, AP3M1, AP3S1, API5, APOB, APP, APPL2, ARAF, ARAP1, ARAP3, ARCN1, ARF1,
ARF4, ARF6, ARFGEF1, ARFGEF2, ARFRP1, ARG1, ARHGAP1, ARHGAP17, ARHGAP18, ARHGAP35, ARHGAP8, ARHGEF1, ARHGEF10L, ARHGEF2, ARHGEF26, ARL1, ARL15, ARL2, ARL5A, ARL6IP1, ARL8A, ARL8B, ASAH1, ASPSCR1, ATAD3B,
ATF2, ATG13, ATG3, ATG5, ATG7, ATM, ATP2A2, ATP5F1A, ATP5F1B, ATP5F1C, ATP5MF, ATP5PO, ATP6V0C, ATP6V0D1, ATP6V1A, ATP6V1B2, ATP6V1C1, ATP6V1C2, ATP6V1D, ATP6V1E1, ATP6V1G1, ATP6V1H, ATR, AURKA, AURKB,
AZI2, BAIAP2, BAZ1A, BAZ1B, BCAP29, BCAP31, BCCIP, BET1, BIN1, BLOC1S1, BLOC1S2, BLOC1S4, BLOC1S5, BLOC1S6, BMP2K, BMPR1A, BNIP1, BRAF, BRD3, BTK, BUD23, C2CD5, CAB39, CAB39L, CACYBP,
CAD, CADPS2, CALCOCO2, CALM1, CALR, CAMK1D, CAMK2B, CAMK2D, CAMK2G, CAMKK2, CANX, CAPRIN1, CAPZA1, CASK, CASP14, CAT, CAVIN1, CBR1, CCDC50, CCDC88A, CCND1, CCNH, CCNT1, CCT2, CCT3,
CCT4, CCT6A, CCT7, CDC23, CDC37, CDC42, CDC42BPA, CDC42BPB, CDC42BPG, CDC42SE2, CDC5L, CDIPT, CDK1, CDK11A, CDK12, CDK2, CDK3, CDK4, CDK5, CDK5RAP3, CDK7, CDK9, CENPV, CFL1, CHD3,
CHD4, CHEK1, CHLSN, CHMP1A, CHMP1B, CHMP2A, CHMP5, CHMP6, CHP1, CIB1, CISD1, CISD2, CKAP4, CKAP5, CLASP2, CLCN7, CLK1, CLN5, CLNS1A, CLPB, CLTA, CLTC, CMPK1, CNIH4, CNN2,
CNPY3, COG3, COG4, COG5, COL8A1, COMMD3, COPA, COPB1, COPB2, COPE, COPG1, COPZ1, COQ8A, COTL1, CPLX1, CPNE1, CPNE3, CREB1, CSDE1, CSE1L, CSK, CSNK1A1, CSNK1D, CSNK1E, CSNK1G3,
CSNK2A1, CSNK2A2, CSNK2B, CTNNB1, CTNND1, CTPS1, CTSA, CUX1, CYB5R3, CYCS, DARS1, DBN1, DCD, DCK, DCTN2, DCTN3, DCTPP1, DDB1, DDOST, DDR1, DDX20, DDX21, DDX5, DGKK, DGKQ,
DHX15, DHX36, DHX9, DIAPH1, DIDO1, DLAT, DLST, DNAJC10, DNAJC13, DNM1L, DNM2, DNMBP, DOCK1, DOCK5, DOCK6, DOK1, DOK2, DOP1B, DSC1, DSG1, DSP, DST, DTNBP1, DUSP3, DYNC1H1,
DYNC1I2, DYNC1LI1, DYNC1LI2, DYNLL1, DYNLRB1, DYRK1A, EBLN2, ECHS1, ECPAS, ECSIT, EEA1, EEF1D, EEF1G, EEF2, EFTUD2, EGFR, EHD1, EHD4, EIF2AK1, EIF2AK4, EIF2B1, EIF2B2, EIF2B3, EIF2B4, EIF2B5,
EIF2D, EIF2S3, EIF3A, EIF3B, EIF3C, EIF3D, EIF3E, EIF3F, EIF3G, EIF3H, EIF3I, EIF3J, EIF3K, EIF3L, EIF3M, EIF4G1, EIF5B, EIF6, ELAVL1, ELMO3, ENO1, EPB41L2, EPB41L5, EPHA2, EPHA7,
EPHB1, EPHB2, EPHB4, EPPK1, EPRS1, EPS8, EPS8L2, EPS8L3, ERBB3, ERBIN, ERGIC1, ERGIC2, ERGIC3, ERH, ERLIN1, ERLIN2, ETFA, EWSR1, EXOC1, EXOC2, EXOC3, EXOC4, EXOC5, EXOC6, EXOC7,
EXOC8, EXOSC10, EXPH5, EZR, F10, FABP5, FAM120A, FASN, FBXO22, FER, FERMT1, FGD3, FGD4, FGFR1, FH, FHL1, FIG4, FKBP4, FKBP5, FLG2, FLII, FLNA, FLNB, FLOT1, FMR1,
FNBP1L, FNIP1, FRMPD3, FRYL, FSCN1, FUS, FXR2, FYN, G3BP1, GAA, GADD45GIP1, GAK, GALC, GANAB, GAPDH, GAPVD1, GBA1, GBF1, GCN1, GDI2, GEMIN4, GEMIN5, GFPT1, GIGYF2, GLDC,
GLRX3, GLYR1, GM2A, GMPS, GNA11, GNAI1, GNAI2, GNAI3, GNAQ, GNAS, GNB1, GNL3, GOLGA2, GOLGA7, GOLGB1, GOLIM4, GOLPH3, GOLPH3L, GOLT1B, GOPC, GOSR1, GOSR2, GOT2, GPRC5A, GRAMD1A,
GRB2, GRIPAP1, GRPEL1, GRTP1, GRWD1, GSK3A, GSK3B, GSN, GSPT1, GTF2I, GTPBP1, GYS1, H1-1, H4C6, HACD3, HADHA, HAUS1, HAUS3, HAX1, HBS1L, HCFC1, HCK, HDAC1, HDAC5, HDAC6,
HEBP1, HGS, HIP1, HIP1R, HIPK1, HLA-B, HLA-C, HMGB1, HNF4A, HNRNPA1, HNRNPA2B1, HNRNPA3, HNRNPAB, HNRNPC, HNRNPD, HNRNPDL, HNRNPF, HNRNPH1, HNRNPK, HNRNPL, HNRNPM, HNRNPR, HNRNPU, HNRNPUL1, HNRNPUL2,
HOOK1, HOOK2, HPRT1, HRNR, HSD17B4, HSP90AA1, HSP90AB1, HSP90B1, HSPA1B, HSPA4, HSPA4L, HSPA5, HSPA8, HSPA9, HSPB1, HSPD1, HSPH1, HTATSF1, HTT, IARS1, IDS, IGF1R, IGF2BP1, IGF2BP3, IKBKE,
ILF2, ILF3, ILK, ILKAP, INPPL1, INSR, IPCEF1, IPO7, IPO9, IQGAP1, IQGAP2, IQGAP3, IRF9, IST1, ITGB4, ITPK1, JAK1, JAK2, JUP, KARS1, KHDRBS1, KIF11, KIF1A, KIF20B, KIF2A,
KIF4A, KIF5B, KIFC1, KIT, KLB, KLC1, KLC2, KLC4, KNTC1, KPNB1, KRT1, KRT10, KRT13, KRT14, KRT15, KRT16, KRT17, KRT18, KRT19, KRT2, KRT4, KRT5, KRT6A, KRT6B, KRT7,
KRT73, KRT77, KRT78, KRT8, KRT80, KRT9, KTN1, LAMB2, LAMP1, LAMP2, LAMTOR3, LANCL1, LARP1, LARP4B, LARS1, LEMD3, LGALS3BP, LGMN, LGR5, LIMA1, LIMK1, LIMK2, LIN7C, LMNA, LMO7,
LRBA, LRCH4, LRP10, LRRC59, LSG1, LSM14A, LYN, LYZ, MAD2L1, MAP1B, MAP1LC3A, MAP1S, MAP2K2, MAP2K3, MAP2K4, MAP3K11, MAP3K2, MAP3K3, MAP3K4, MAP3K7, MAP4K2, MAP4K5, MAPK1, MAPK13, MAPK14,
MAPK3, MAPK6, MAPK7, MAPK8, MAPK8IP3, MAPK9, MAPKAPK2, MAPKAPK3, MAPRE1, MARK1, MARK2, MARK3, MARK4, MARS1, MAT2A, MATR3, MAX, MCM2, MCM5, MCM7, MDN1, MELK, MET, MIF, MLEC,
MLLT1, MNAT1, MOB1B, MON2, MOSPD2, MRE11, MRM3, MRPS16, MSH6, MSN, MTA2, MTOR, MTPN, MTREX, MVB12A, MVP, MYBBP1A, MYC, MYH10, MYH9, MYL12A, MYL6, MYO6, MYO7B, MYOF,
NAAA, NAGLU, NAP1L1, NAPA, NAPG, NAT10, NCAPG, NCK2, NCSTN, NDUFA7, NEDD1, NEK11, NEK6, NEK9, NEU1, NF1, NF2, NIBAN2, NIP7, NKIRAS2, NLK, NONO, NOP2, NPEPPS, NPM1,
NQO2, NRAS, NRBP1, NSF, NSMCE3, NSUN2, NTRK1, NUAK1, NUCLEOLIN, NUDC, NUDT5, NUMA1, NUP50, NUP93, NXT1, OAT, OBSL1, OSBP, OSBPL10, OSBPL11, OSBPL3, OSBPL8, OTUB1, OXSR1, PA2G4,
PABPC1, PABPC4, PACSIN2, PAFAH1B2, PAK4, PARP1, PCGF6, PCTP, PCYOX1, PDCD4, PDCD6, PDCD6IP, PDE4A, PDHA1, PDHB, PDIA4, PDIA6, PDPK1, PDS5A, PDS5B, PDXK, PDZD8, PFAS, PFDN2, PFKP,
PFN2, PGAM5, PGD, PGK1, PHB1, PHB2, PHLDA2, PHLDA3, PICK1, PIGK, PIK3C2B, PIK3R1, PIK3R4, PIM1, PIN1, PIP4K2C, PITPNA, PITPNB, PITPNM1, PKM, PKMYT1, PKN1, PKN2, PKN3, PLA2G4A,
PLA2G4B, PLEC, PLEK2, PLEKHA1, PLEKHA2, PLEKHA5, PLEKHA7, PLEKHF2, PLEKHG3, PLEKHH1, PLIN3, PLK1, PLK4, PLP2, PLS1, PMF1, POLR1A, POLR1C, PPARGC1A, PPIA, PPL, PPM1A, PPM1B, PPP1CA, PPP1CB,
PPP1R7, PPP1R9B, PPP2CA, PPP2R1B, PPP2R2A, PPP2R2D, PPP4R3A, PPP5C, PPT1, PRAF2, PRDX1, PREP, PRKAA1, PRKAA2, PRKAB2, PRKACA, PRKAG1, PRKAG2, PRKAG3, PRKAR2A, PRKCA, PRKCB, PRKCD, PRKCQ, PRKCSH,
PRKD2, PRKDC, PRMT1, PRPF19, PRPF4, PRPF6, PRPF8, PSAP, PSEN1, PSMA2, PSMA4, PSMA6, PSMA7, PSMB1, PSMB3, PSMB4, PSMC1, PSMC2, PSMC3, PSMC4, PSMC5, PSMC6, PSMD1, PSMD11, PSMD12,
PSMD13, PSMD14, PSMD2, PSMD3, PSMD4, PSMD6, PTBP1, PTK2, PTK2B, PTP4A1, PTPN1, PTPN18, PTPN6, PTPN9, PUF60, PYCR3, QARS, QPCTL, RAB10, RAB11B, RAB13, RAB14, RAB17, RAB18, RAB19,
RAB1A, RAB1B, RAB20, RAB21, RAB23, RAB25, RAB2A, RAB33B, RAB35, RAB3GAP1, RAB3GAP2, RAB43, RAB5A, RAB5B, RAB5C, RAB6A, RAB7A, RAB8A, RAB9A, RABAC1, RABEP1, RABL2A, RABL3, RABL6, RAC1,
RACGAP1, RACK1, RAD50, RALA, RALB, RAN, RANBP1, RANBP17, RANBP2, RANGAP1, RAP1A, RAP1GDS1, RAP2B, RAPGEF4, RARS1, RASL11A, RB1, RB1CC1, RBBP7, RBMX, RBX1, RCC1, RCC2, REPS1, RHEB,
RHOA, RHOF, RHOG, RHOT1, RHOT2, RIC8A, RIF1, RIMS1, RIN1, RINT1, RIPK2, RMND1, ROCK1, RPL10, RPL10A, RPL11, RPL12, RPL13, RPL13A, RPL14, RPL15, RPL17, RPL18, RPL18A, RPL19,
RPL22, RPL23, RPL23A, RPL24, RPL27, RPL27A, RPL3, RPL30, RPL31, RPL35A, RPL36, RPL37A, RPL4, RPL5, RPL6, RPL7, RPL7A, RPL8, RPLP0, RPLP1, RPN1, RPN2, RPS10, RPS11, RPS12,
RPS13, RPS14, RPS15A, RPS16, RPS18, RPS19, RPS2, RPS20, RPS21, RPS23, RPS24, RPS25, RPS26, RPS27, RPS28, RPS29, RPS3, RPS3A, RPS4X, RPS5, RPS6, RPS6KA1, RPS6KA2, RPS6KA3, RPS6KA4,
RPS6KA5, RPS6KA6, RPS7, RPS8, RPS9, RPSA, RPTOR, RRAS, RRAS2, RRBP1, RRM1, RSF1, RSU1, RTN3, RTN4, RUFY1, RUVBL1, RUVBL2, S100A8, S100A9, SACK1A, SACK1H, SACM1L, SAR1A, SCAMP1,
SCAMP2, SCAMP3, SCAMP4, SCARB2, SCFD1, SCFD2, SCP2, SCYL1, SDF4, SEC16A, SEC22B, SEC23A, SEC31A, SEC61A1, SEC61B, SEC61G, SEL1L, SELENBP1, SEPTIN10, SEPTIN11, SEPTIN14, SEPTIN2, SEPTIN7, SEPTIN8, SEPTIN9,
SERBP1, SERPINB12, SET, SF3A1, SF3B1, SF3B2, SF3B3, SF3B4, SFPQ, SFT2D2, SFT2D3, SGK3, SGPL1, SH2D3A, SH3BP1, SH3GL2, SH3GLB1, SH3GLB2, SHB, SHC1, SHD, SHMT2, SIGMAR1, SIK2, SIK3,
SKP1, SLC25A10, SLC25A33, SLC25A5, SLC30A9, SLK, SMAD2, SMAD4, SMARCA4, SMC1A, SMC2, SMC3, SMC4, SNAP23, SNAP29, SNAPIN, SND1, SNF8, SNPH, SNRNP200, SNRNP40, SNRPA1, SNRPB2, SNRPD2, SNRPD3,
SNRPE, SNTB2, SNW1, SNX1, SNX12, SNX13, SNX14, SNX15, SNX17, SNX2, SNX27, SNX3, SNX4, SNX5, SNX6, SNX7, SNX8, SNX9, SPC25, SPECC1L, SPEG, SPR, SPTAN1, SPTBN1, SQSTM1,
SRC, SRP14, SRP9, SRPK1, SRRM2, SSB, SSBP3, SSR4, ST13, STAG1, STAM, STAMBPL1, STARD10, STARD5, STARD7, STAT1, STAT3, STAT5A, STAT5B, STAT6, STAU1, STEAP3, STK10, STK11, STK16,
STK3, STK33, STK38, STK39, STK4, STOML2, STRADA, STRADB, STRAP, STX12, STX16, STX17, STX18, STX3, STX4, STX5, STX7, STXBP2, STXBP3, SUB1, SUPT16H, SURF4, SWAP70, SYK, SYNCRIP,
SYNE2, SYNJ2BP, TAF1, TAGLN2, TANK, TAOK1, TAOK3, TAP1, TAP2, TARS1, TARS3, TBC1D1, TBC1D10B, TBC1D15, TBC1D17, TBC1D4, TBC1D9B, TBK1, TBKBP1, TCP1, TEC, TELO2, TESK2, TFG, TFRC,
TGFBR1, TGFBRAP1, TGM3, THOC2, TJP1, TJP2, TLN1, TLN2, TM9SF1, TMED1, TMED10, TMED2, TMED9, TMEM94, TMX1, TNFAIP8, TNFRSF14, TNIK, TNK1, TNK2, TNPO1, TOM1, TP53, TP53BP1, TP53BP2,
TP63, TP73, TPR, TPX2, TRAPPC3, TRAPPC4, TRAPPC5, TRIM24, TRIM28, TRMT112, TRRAP, TSC1, TSC2, TSG101, TSLIG3B, TSN, TSR1, TTC19, TTI1, TTN, TUBA1B, TUBA1C, TUBA4A, TUBB, TUBB3,
TUBB4B, TUBGCP2, TXLNA, TXLNG, TYK2, UBA52, UBB, UBC, UBE2D3, UBE2L3, UBE2N, UCHL3, UFM1, UHRF1, ULK2, ULK3, UNC93B1, UPF1, URGCP, USE1, USH1C, USO1, USP5, USP8, USP9X,
UTRN, VAC14, VAMP3, VAMP7, VAMP8, VAPA, VAPB, VASP, VAV2, VCP, VIPAS39, VMA21, VPS11, VPS16, VPS18, VPS25, VPS26A, VPS28, VPS29, VPS33A, VPS33B, VPS35, VPS36, VPS37B, VPS39,
VPS45, VPS4A, VPS4B, VPS51, VPS52, VRK1, VTA1, VTI1A, WASF2, WASH2P, WASHC2A, WASHC4, WASHC5, WASL, WDFY1, WDFY3, WDR26, WDR6, WEE1, WLS, XPO1, XPO4, XPO7, XPOT, XRCC6,
XRN2, YBEY, YBX1, YES1, YIF1A, YKT6, YWHAE, YWHAG, YWHAH, YWHAQ, YWHAZ, ZFPL1, ZFYVE1, ZNF326, ZW10, ZWILCH, ZWINT
